# mitotic cell cycle

Organism: Canis lupus familiaris
Source: Gene Ontology annotations
Aspect: biological process
Further genes annotated only to more specific terms: 327
Evidence codes: IBA biological aspect of ancestor; IEA electronic annotation; ISS sequence or structural similarity

Progression through the phases of the mitotic cell cycle, the most common eukaryotic cell cycle, which canonically comprises four successive phases called G1, S, G2, and M and includes replication of the genome and the subsequent segregation of chromosomes into daughter cells. In some variant cell cycles nuclear replication or nuclear division may not be followed by cell division, or G1 and G2 phases may be absent.

Genes annotated directly (2):
- CENPW (centromere protein W): involved in, IEA; IBA
- MASTL (microtubule associated serine/threonine kinase like): involved in, ISS

Genes annotated directly: involved in, IBA (23):
- A0A8I3NAH7
- A0A8I3RQM8
- ANAPC10 (anaphase promoting complex subunit 10)
- ATM (ATM serine/threonine kinase)
- ATR (ATR serine/threonine kinase)
- LOC477570 (tubulin alpha-3 chain)
- LOC608051 (tubulin alpha-3 chain)
- LOC610636 (tubulin alpha-1B chain)
- PPP2CA (protein phosphatase 2 catalytic subunit alpha)
- PPP2CB (protein phosphatase 2 catalytic subunit beta)
- TUBA1B (tubulin, alpha 1b)
- TUBA4A (tubulin alpha 4a)
- TUBA5 (tubulin alpha 5)
- TUBA8 (tubulin alpha 8)
- TUBAL3 (tubulin alpha like 3)
- TUBB1 (tubulin beta 1 class VI)
- TUBB3 (tubulin beta 3 class III)
- TUBB4A (tubulin beta 4A class IVa)
- TUBB6 (tubulin beta 6 class V)
- TUBD1 (tubulin delta 1)
- TUBE1 (tubulin epsilon 1)
- TUBG1 (tubulin, gamma 1)
- TUBG2

Genes annotated directly: involved in, IEA (41):
- CLTCL1 (clathrin heavy chain like 1)
- SNX9 (sorting nexin 9)
- WAPL (WAPL cohesin release factor)
- CEP250 (centrosomal protein 250)
- NRDE2 (NRDE-2, necessary for RNA interference, domain containing)
- JTB (jumping translocation breakpoint)
- KIF18A (kinesin family member 18A)
- XRCC2 (X-ray repair cross complementing 2)
- KIF3B (kinesin family member 3B)
- USP16 (ubiquitin specific peptidase 16)
- ABRAXAS2 (abraxas 2, BRISC complex subunit)
- ZW10 (zw10 kinetochore protein)
- TUBGCP3 (tubulin gamma complex component 3)
- WEE2 (WEE2 oocyte meiosis inhibiting kinase)
- KIF15 (kinesin family member 15)
- AURKA (aurora kinase A)
- MYB (MYB proto-oncogene, transcription factor)
- SPATA17 (spermatogenesis associated 17)
- CCNO (cyclin O)
- POLE (DNA polymerase epsilon, catalytic subunit)
- SKA2 (spindle and kinetochore associated complex subunit 2)
- CUL3 (cullin 3)
- CENPC (centromere protein C)
- NEK2 (NIMA related kinase 2)
- FBXL7 (F-box and leucine rich repeat protein 7)
- LOC102154136 (protein MIS12 homolog)
- IK (IK cytokine)
- WEE1 (WEE1 G2 checkpoint kinase)
- RECQL5 (RecQ like helicase 5)
- GEM (GTP binding protein overexpressed in skeletal muscle)
- A0A8I3RTC5
- EDNRA (endothelin receptor type A)
- SNX33 (sorting nexin 33)
- PLK1 (polo like kinase 1)
- SETDB2 (SET domain bifurcated histone lysine methyltransferase 2)
- NUDT15 (nudix hydrolase 15)
- KIF18B (kinesin family member 18B)
- KIF3C (kinesin family member 3C)
- MIS12 (MIS12 kinetochore complex component)
- NCAPD2 (non-SMC condensin I complex subunit D2)
- PTPN6 (protein tyrosine phosphatase non-receptor type 6)

Genes annotated directly: involved in, IBA; IEA (19):
MYBL2, CENPE, MYBL1, WDHD1, CDT1, HASPIN, NEDD1, TUBGCP4, TUBGCP6, TUBGCP5, TUBGCP2, NEK9, MCPH1, SKA3, CENPT, CENPF, CLTC, ASPM, SKA1

Identifier: GO:0000278
Parent terms: is a cell cycle
Child terms with annotated genes: cell cycle comprising mitosis without cytokinesis (1); mitotic cell cycle process (356)
